Organism: Caenorhabditis elegans
Source: WormBase anatomy annotations

Genes expressed here (36):
- apr-1 (Adenomatous polyposis coli protein;Adenomatous polyposis coli protein-related protein 1): WBPaper00003991
- ceh-20 (Homeobox protein ceh-20): WBPaper00025016
- cul-2 (Cullin-2): WBPaper00003829
- cye-1 (G1/S-specific cyclin-E): WBPaper00005708
- daf-12 (Nuclear hormone receptor HR3;Nuclear hormone receptor family member daf-12): WBPaper00004181
- daf-3 (Smad protein daf-3): WBPaper00002915
- dpy-19 (C-mannosyltransferase dpy-19): WBPaper00004437
- dpy-7 (Cuticle collagen dpy-7): WBPaper00002736
- egl-18 (Putative transcription factor egl-18): WBPaper00006429
- elt-3 (Transcription factor elt-3): WBPaper00003515
- ets-4 (Transcription factor ets-4): WBPaper00004512
- hbl-1 (C2H2-type domain-containing protein;Hunchback-like protein): WBPaper00003392; WBPaper00005909
- hlh-3 (Helix-loop-helix protein 3): WBPaper00031977
- let-502 (Rho-associated protein kinase let-502): WBPaper00003517
- let-70 (Ubiquitin-conjugating enzyme E2 2): WBPaper00002501
- lin-14 (Protein lin-14): WBPaper00001137
- lin-39 (Homeobox protein lin-39): WBPaper00027035
- lpr-1 (Lipocalin domain-containing protein;Lipocln_cytosolic_FA-bd_dom domain-containing protein): WBPaper00032973
- mab-5 (Homeobox protein mab-5): WBPaper00001798 | uncertain, WBPaper00001639
- mig-15 (Serine/threonine-protein kinase mig-15): uncertain, WBPaper00032247
- nhr-25 (Nuclear hormone receptor family member nhr-25): WBPaper00004124
- nhr-40 (Nuclear hormone receptor family member nhr-40): WBPaper00028428
- pal-1 (Homeobox protein pal-1): WBPaper00040986 | uncertain, WBPaper00004499
- pax-3 (Paired box protein 3 homolog): WBPaper00049356
- plx-1 (Sema domain-containing protein): WBPaper00005257
- plx-2 (Plexin-2): WBPaper00029396
- pry-1 (Axin-like protein pry-1): WBPaper00005278
- psa-3 (Transcriptional coregulator psa-3): WBPaper00027741
- qua-1 (Protein qua-1): WBPaper00027129
- ref-2 (Zinc finger transcription factor ref-2): WBPaper00005355; WBPaper00029055; WBPaper00042262 | uncertain, WBPaper00033076
- unc-40 (Netrin receptor unc-40): WBPaper00002571
- unc-6 (Netrin unc-6): WBPaper00002378; WBPaper00036072
- unc-73 (CRAL-TRIO domain-containing protein;DH domain-containing protein;Rho guanine nucleotide exchange factor 26;Triple functional domain protein): WBPaper00003027; WBPaper00026785
- unc-83 (KASH domain-containing protein;Nuclear migration protein unc-83): WBPaper00005053
- vab-15 (Homeobox protein vab-15): WBPaper00004685
- wrt-8 (Warthog protein 8 N-product): WBPaper00003717

Genes expressed here: WBPaper00040986 (5):
elt-6, rbm-26, nhr-23, myrf-2, R144.3

Structure: P10
The tenth (count from anterior-most) of twelve postembryonic blast cells for ventral cord motorneurons, ventral hypodermis, vulva, male preanal ganglion; ventral hypodermis in L1.
Identifier: WBbt:0006779
Parent terms: is a ventral cord blast cell
